N-terminal acetyltransferase auxiliary subunits (NAX)
Drosophila melanogaster, FlyBase gene groups

Identifier: FBgg0000656
Parent terms: subgroup of N-terminal acetyltransferase subunits (NAA)

Members (3):
- Naa35 (N(alpha)-acetyltransferase 35)
- psidin (phagocyte signaling impaired)
- Naa15-16 (N(alpha)-acetyltransferase 15/16)
